TFEC (transcription factor EC)
Homo sapiens, ChEA3 tissue library, retina

Content: genes co-expressed with the factor in samples of this tissue

Co-expressed genes (300):
LCTL, CCR7, ITGB6, DUOXA1, MRC1, RP11-443P15.2, EMP1, TMPRSS11E, GRHL3, SBSN, ALDH3B2, NRP2, MUC1, IDO1, CHSY1, CHST11, NPAS2, MMP19, OSTF1, KCTD10, LIM2, KLK13, CYP1B1, RAET1G, SOCS3,
NTF4, S100A2, SIGLEC12, SAA2, CFH, ADAMTS14, FBP1, SSC5D, DENND10, LACTB, RP11-91I11.1, STN1, CPA3, TMPRSS11D, ITGBL1, HTRA3, ADGRF4, ANXA1, CD68, SPRR2D, COMP, PAPPA, RARRES1, IFI16, RP11-483E23.5,
MLPH, KRT6B, AC007742.3, ELOCP26, MMP3, IVL, SDC1, KRT78, GSDMC, AC005077.14, LGSN, VSIG4, IGHV3-65, XXBAC-BPG248L24.12, GJB4, CEACAM5, SLC6A14, RP11-96J19.1, TRBJ1-4, PAX3, SPSB1, IGHV3OR16-8, CDC50B, BOLA3P2, NRK,
SACK1C, MIP, ITGB2, CREB3L2, TMC8, LRIG3, RNASEH2CP1, PLD1, IL18RAP, NECTIN4, CLCA3P, CRISPLD2, AOX1, CPA4, PERP, FOXC2, IL1RN, AL031664.1, CD2, GJA4, TNFRSF10D, LY6D, CSTA, KLK7, LIPA,
BFSP1, RAB36, DSG3, OR4A12P, TNFAIP6, SPRR3, AC009518.3, SPRR2E, DMRTB1, SPRR1B, KRT14, S100A9, SPRR1A, KRT6A, CRCT1, CRNN, KRT6C, SAA1, DEFB4A, ARL14EPL, IGHV3-74, SRPX2, TRAV20, LGALS7B, SPRR2A,
CALML5, MT1CP, DEFB4B, RBM24, AEBP1, ARMC12, RP11-177C12.1, EDNRA, AKR1B10, STEAP4, TMEM114, MUC21, CA12, OVOL1, C1QA, CRYBG2, KRT16, STAB1, GNA15, PKP2, S100A14, CRYBB1, CH17-212P11.5, RAB20, CEMIP,
P3H4, INHBA, RP11-597M17.2, CHI3L1, PRYP4, RP11-544O24.2, PRG4, CTC-518B2.8, IGHV1-45, SOAT2, CFAP45, C6orf141, SPOCD1, CEMIP2, SERPINB3, TNFRSF1B, BFSP2, PTPN9, HEBP1, DOK2, RASSF6, FKBP9, CRYBA4, TRAV8-4, PIGW,
KLK5, ST14, APBB1IP, CRYGS, PI3, LEPROT, DOK3, DPT, IL36G, NLRC5, C2CD4A, POU5F1P7, LAD1, CTSB, CRYBB2, SFRP1, ELF1, GJA3, CRYBB3, ECHDC1, CRYGD, SEC23IP, GJA8, ANKRD20A9P, DDX60,
PEBP1P3, COL17A1, FAM167B, OTX1, HCAR3, ADRA2A, LYVE1, RUNX1, CTB-60B18.23, ACTBL2, ANKRD1, IGHV4-55, HSD11B1, SERPINB11, ACTA2, LIMK1, RP11-123G9.1, CRYBA2, TNS1, GOLGA8Q, TMEM233, RP11-552J9.1, GPR15LG, FABP5P7, XPNPEP2,
PTK7, ABRACL, APOBEC3A, APCDD1, GMFB, AC006987.6, IGHV4-34, TP63, OR4A16, C1QC, SIGLEC7, RP11-241F15.9, CRYBA1, MEDAG, CGB3, CH507-42P11.8, CRYGB, YWHAEP7, SP140, EHBP1L1, SLC26A4, LIAT1, KRT24, HTATSF1P2, SLC26A2,
ALX1, RHBDL2, MYO7B, GLTP, DSC3, FAT2, MARVELD1, MC3R, KLK6, CDH6, LYPD8, TRIM16, CLEC2A, IKBKB, IGKV2-28, INCA1, CLDN17, LAMB1, DMRT1, AL365273.1, CRYGA, HRH1, CSF3, SLCO2A1, LRG1,
IGFBP7, TGFBR2, KRT17, MMP14, SLC20A2, SSX6P, NMI, HSPA7, RP11-459D22.1, FABP5, LTA4H, GCNT1, KRT5, TAX1BP3, IGHV3-49, NEK8, LIMS1, TMEM100, BOC, ITPRIP, ORAI1, MYMK, LYPD3, MS4A4A, ARHGAP6
